Organism: Mus musculus
Source: Gene Ontology annotations
Aspect: molecular function
Evidence codes: IDA direct assay; IEA electronic annotation; ISO sequence orthology; ISS sequence or structural similarity

Genes annotated directly (2):
- Slc38a3 (solute carrier family 38, member 3): enables, IDA PMID:16249471; ISO; IEA
- Slc38a5 (solute carrier family 38, member 5): enables, ISS; ISO

GO term: L-asparagine, sodium:proton antiporter activity
Enables the transfer of a solute or solutes from one side of a membrane to the other according to the reaction: H+(in) + L-asparagine(out) + Na+(out) = H+(out) + L-asparagine(in) + Na+(in).
Identifier: GO:0140831
Parent terms: is a L-asparagine transmembrane transporter activity; is a sodium:proton antiporter activity; is a amino acid:monoatomic cation antiporter activity
